response to stimulus
Homo sapiens, miEAA, miRPathDB GO Biological process mature

microRNAs (105):
- hsa-let-7c-3p
- hsa-let-7c-5p
- hsa-let-7g-3p
- hsa-miR-1-3p
- hsa-miR-101-3p
- hsa-miR-106b-5p
- hsa-miR-107
- hsa-miR-1181
- hsa-miR-1207-5p
- hsa-miR-124-3p
- hsa-miR-1246
- hsa-miR-125a-5p
- hsa-miR-125b-1-3p
- hsa-miR-125b-5p
- hsa-miR-126-3p
- hsa-miR-128-1-5p
- hsa-miR-128-2-5p
- hsa-miR-128-3p
- hsa-miR-130a-3p
- hsa-miR-130b-3p
- hsa-miR-132-3p
- hsa-miR-133a-3p
- hsa-miR-133a-5p
- hsa-miR-133b
- hsa-miR-138-5p
- hsa-miR-140-5p
- hsa-miR-141-3p
- hsa-miR-144-3p
- hsa-miR-145-5p
- hsa-miR-146a-5p
- hsa-miR-148a-3p
- hsa-miR-152-3p
- hsa-miR-155-5p
- hsa-miR-15a-5p
- hsa-miR-15b-5p
- hsa-miR-16-1-3p
- hsa-miR-17-3p
- hsa-miR-17-5p
- hsa-miR-182-5p
- hsa-miR-183-5p
- hsa-miR-185-5p
- hsa-miR-186-5p
- hsa-miR-191-5p
- hsa-miR-193b-3p
- hsa-miR-195-5p
- hsa-miR-196b-5p
- hsa-miR-199a-5p
- hsa-miR-19a-3p
- hsa-miR-200a-3p
- hsa-miR-200b-3p
- hsa-miR-200c-3p
- hsa-miR-203a-3p
- hsa-miR-204-5p
- hsa-miR-205-5p
- hsa-miR-206
- hsa-miR-20a-5p
- hsa-miR-21-5p
- hsa-miR-212-3p
- hsa-miR-214-3p
- hsa-miR-218-5p
- hsa-miR-22-3p
- hsa-miR-221-3p
- hsa-miR-223-3p
- hsa-miR-26a-5p
- hsa-miR-26b-5p
- hsa-miR-27a-3p
- hsa-miR-27a-5p
- hsa-miR-27b-3p
- hsa-miR-29a-3p
- hsa-miR-29b-3p
- hsa-miR-29c-3p
- hsa-miR-301b-3p
- hsa-miR-30a-5p
- hsa-miR-30c-5p
- hsa-miR-31-5p
- hsa-miR-320c
- hsa-miR-331-3p
- hsa-miR-339-3p
- hsa-miR-34a-5p
- hsa-miR-34c-5p
- hsa-miR-361-5p
- hsa-miR-376c-3p
- hsa-miR-378a-3p
- hsa-miR-410-3p
- hsa-miR-424-5p
- hsa-miR-4256
- hsa-miR-429
- hsa-miR-451a
- hsa-miR-4678
- hsa-miR-4750-3p
- hsa-miR-491-5p
- hsa-miR-494-3p
- hsa-miR-497-5p
- hsa-miR-503-5p
- hsa-miR-615-3p
- hsa-miR-663a
- hsa-miR-6732-5p
- hsa-miR-6825-5p
- hsa-miR-6838-5p
- hsa-miR-708-5p
- hsa-miR-744-5p
- hsa-miR-9-5p
- hsa-miR-92a-3p
- hsa-miR-93-5p
- hsa-miR-96-5p
